Organism: Mus musculus
Source: MSigDB 2026.2.Mm, Mammalian Phenotype Ontology

Members (819):
Elof1 Acsl5 Ccdc110 4933411K16Rik Ftsj1 Gse1 Mbl1 Hsd17b4 Abraxas2 Sox21 Galr2 Prf1 Sgms1 Fbrs Hnrnpc Cd28 Prkaa2 Nkg7 Zfand3 Tollip Ace Hdac6 C3 Slc35d1 Nrxn1
Ceacam3 H2ab3 Hycc1 Tars3 Misp Lacc1 Lrrk1 Klra17 Abcg8 Aurkaip1 Mtarc1 Atp5mk Trim41 Aim2 Unc93b1 Cfap36 Pgam5 Ggnbp2 Fbn2 Aff3 Slc12a1 Kdm4b Rybp Peli2 Ano3
Apba3 Gt(ROSA)26Sor Atp6ap2 Dcaf5 Sytl1 Rnf126 Igfbp3 Prxl2a Sar1b Retnlb Oat Tnxb Cd19 Commd9 Flywch1 Klf7 Akap7 Slc38a10 Cfap44 Ubxn1 Nlrp2 Cisd2 Cd2ap Mocos Scn4a
Tmc6 Txndc2 Akap9 Nos2 Inhbc Ap4m1 Col17a1 Tmem176a Inafm1 Med28 Tff1 Csk Cyb561 Rgl3 Lrrc8e Tbc1d4 Adnp2 Tnni2 Pak6 Lhfpl4 Agpat3 Pik3c3 Cst6 Prkra Chd7
Mthfd1 Armc2 Iah1 F2r Ncoa3 Lonrf2 Umod Wdsub1 Abca13 Nagk Fkbp10 Brcc3 Alkbh7 Vamp8 Sbk1 Sting1 Bcat2 Usp32 Cav1 Btbd1 Sptbn1 Adar Adcy3 Abcg5 Gje1
Or1e1c Kctd9 Magel2 Dnah1 Ccdc198 Col4a4 Phf14 Arhgap23 Gabarapl2 Ptgs2os Ppie Bpnt1 Mib2 Man2b2 Micu2 Cidec Ptpn11 Hlx Arv1 Ltbp1 Iqce Anp32b Ctdspl Gfpt2 Zfp207
Clybl Ptpre Cnot4 Tex261 Gbp5 Chaf1b Clock Tram1 Ccl3 Trp53 Gosr2 Stat3 Irgm2 Tgm6 Zmynd8 Spon1 Pla2g4e Acy3 Mtmr2 Serpine1 Gulp1 Parp1 Tslp Synrg Zfp532
Gdap2 Sdc4 Entpd5 Dtx3l Plscr3 Bloc1s4 Lrig3 Arid5a Rbfox3 Casp4 Tctn3 G3bp1 Aak1 Gpcpd1 Alpl Stat5b Kiss1r Lhx1 Prkaca Irf5 Npr1 Arhgap30 Fasl S100a9 Esco1
Kif21b Sbf1 Ulk3 Tnfrsf1a Cbr2 Sox17 Klf16 Hspb8 Pnpla7 Itgb8 Cgref1 H4c2 Hgsnat Adipoq Tmem219 Vps13b Msmp Slc25a30 Nufip2 Snip1 Ucp2 Cfh Tmprss15 Npcd Rnf180
Depdc5 Psmc2 Syngr2 Man2a1 Calcoco1 Epg5 Adgrb1 Lcn2 Prkce Nutm1 Pfas Slc15a4 Il1b Tradd Izumo1r Pycard Camk1 Sytl3 Mcpt1 Il1r1 Bloc1s5 Oaz2 Gpn1 Has3 Cnmd
Gatm Foxn1 AW112010 Dusp1 Emg1 Pdcd6ip Cnpy2 Ccr1 Usp20 Clec4d Cimip6 St18 Arl14 Ube3c Efcab7 Actb Ing4 Pparg Sra1 Rab36 Lman1 Rnf148 Erap1 Sik3 Fkbp9
Dnajc14 Tead3 Col4a5 Mc4r Flt3 Lamp5 F3 Ager Ppa1 Lmnb1 Ralgapa2 Gata1 Gfm1 Krtcap2 Peli1 Zscan10 Pkn2 Kctd1 Zbtb43 Slc40a1 Oplah Loxl1 Bbs12 Ifi35 Usp12
Tdp1 Pbx4 Foxo1 Dsg2 Lyplal1 Agt Zcchc3 Inhbb Endov Fga Cgrrf1 Lox Jmjd8 Txnip Boc Apip Wac Crp Saa3 Il12a Cyp11b1 Col1a1 Mpv17 Tent5a Comt
Zfp42 Cfhr1 Atp8b1 Serping1 Nlrp3 Paip1 Cnpy1 Galnt1 H2-T24 Ywhab Tspoap1 Gda Cpap Lipe Dbn1 C9orf72 Gmeb2 S100a16 Lrrc8c Nos1 Pmepa1 Tnf Zdhhc1 Zfp697 Psmd5
G0s2 Cebpa Tmem167 Rint1 Sik2 Panx1 Tasl Kcne2 Cxcl16 Cyp19a1 Erc1 Cxcl14 Tmem161b Spred1 Gimap6 Txndc5 Npy1r Ccnt1 Chd9 Rnf10 Cd14 Lrrfip1 Kazn Ush1c Zmynd12
Ticam1 Leprot Irag1 Irgm1 Macroh2a1 Plvap Neu1 Gpr21 Abhd15 Il22 Fcho2 Fuom Cog2 Il1a Lepr Tbc1d10a Cxcr2 Kctd15 Atg4b Ddr2 Ndufb9 Twf1 Il1rn Rundc3a Cpa1
Cyb5d1 Lypla1 Tbc1d2b Rab28 Pglyrp2 Wbp1l Sik1 Evc2 Fcmr Lbr Rrbp1 Fbxl3 Alb Sidt2 Siglec1 Gria1 Baz1b Il11 Slc29a3 Zmpste24 Fcgrt Fibcd1 Rcc2 Mif Phykpl
Teddm1a Yod1 4930404H24Rik Snx5 Secisbp2l Rasal3 Map3k14 Pex3 Casp8 Stat1 Wbp2 Cry1 Clic4 Arhgap42 Col16a1 Il13ra2 Ms4a7 Miga2 Ufl1 Gimap5 Fcer1a Il2 Ubtf Fbxo42 Mir129-2
Mthfd2 Tm6sf2 Cblif Sst Plaat3 Cyp27a1 Ces1d Gulo Zfp551 Cebpb Lypd6b Timm8a1 Kbtbd2 Nlrp6 F2rl1 C3ar1 Nmi Ctsc Fgg Abhd17c Gna11 Trpm2 Clec7a Col1a2 Zkscan14
Tram2 Arhgdia Cyp2ab1 Cd36 Selenov Col4a2 Taf6 Lrig1 Dtx1 Pik3cg Topors Gpr22 Lama5 Ldha Hsd17b1 Col4a3 Pgc Il5 Bscl2 Ccdc92 Arpc1b Bgn Hr Atp7a Cp
Cep19 Trex1 Tnip1 Ppib Cybc1 Slc38a4 Ash2l Gcdh Nucks1 Arpc4 Sbk2 Gc Mmp25 Pmm2 Fhip1b Exoc6 Col10a1 Ccr2 Tek Atp2a2 Phactr1 Tnfrsf11a Cdkl2 Prkab1 Il18
Fbxl19 Nos1ap Trib1 Agtr1a Mybpc3 Ifit2 Adam5 Ldlr Mtfmt Jag1 Tlr4 Clec4e Stat4 Siglech Atp6v0d2 Rabgap1 Glrb Limd1 Fabp2 Esrp2 Irak4 Kcne3 Scube3 Cep135 Ubr1
Trim8 Lrp1b Aldh2 Ldlrad1 Atp13a3 Prdx3 Trbv19 Adgrb3 Parvb Eif4e3 Nfkb1 Acbd5 Ren1 Tm7sf2 Klhdc10 Acmsd Wwox Mavs Spg11 Dll1 Pes1 Mapkapk2 Mmp11 Gnb2 Lamb2
1700016L21Rik Il2ra Cxcl5 Cyba Asphd1 Myzap Setd1a Spo11 Csnk1g3 Atm Stx16 Jak1 Fbf1 Tuft1 Snx8 Nalcn Pitx3 Sec24a Hectd3 Il22ra1 Slc1a4 Fto Fbxo48 Syt4 Dennd5b
Wars1 Lrrc19 Adipor1 Slc25a21 Pde10a Atn1 Cdipt Mark2 Relb Npr2 Abca6 Irak2 Atp8b2 Csf1 Nos3 Bsg Ccr3 Zranb1 Nxn Ide Tlr2 Gstk1 Myl2 Klra8 Baz2b
Tfeb Zfand6 Dcakd Uqcrh Pcmt1 Eps8l2 Blcap Hps4 Sfpq Ar Slco1b2 Tgfb1 Gnao1 Wdr45 Nfatc2ip Myl12b BC004004 Fndc3a Smad3 Prss53 Ap2a2 Dbnl Ell2 Pwwp3a Pilrb1
Prdx1 Adam17 Rps6kc1 Amfr Lep Myd88 Slc4a5 Duoxa2 Asl Rhbdf2 Mstn Hnrnpab Ifi204 Spp1 D830005E20Rik Mgat4b Uros Rreb1 Tmem212 Enam Grhl3 1700012B09Rik Bend7 Dgkz Tyw1
Usp54 Usp1 Lnpep Kl Ube2a Col4a1 Supt7l Cdc42 Icos Hpse2 Kcng2 Zfp558 Nfe2l2 Kyat1 Hdgfl1 Sgpl1 Trim27 Hibadh Mgat2 Irf1 Agr2 Tmem116 Fcgr3 Arl5c Kbtbd8
Nf1 Il6ra Dact3 Nrgn Eln Cracdl Hsd11b1 Il13 Il10 Apmap Kmt5b Nsun2 Agtr2 Pdcd7 Prss3b Trmt10a Phex Phf7 Pear1 Hrnr Chdh Hddc2 Slc6a14 Galnt3 Ubr7
Tarbp1 Gzf1 Nudt16l1 Dguok H2az1 Lrfn2 Nfkbil1 Hsd17b11 Ubp1 Ngfr Mcm10 Fbxo11 Sun1 Clptm1l Slc38a8 Selenbp1 Tspan18 Cldn23 Adamdec1 Stard7 Fgf23 Gypc Vpreb3 Atp4a Psd3
Peak1 Ifngr1 Ada Xylb Mmp9 Klf12 Sema3f Nfkbib Mcfd2 Nfic Enpp2 Zdhhc11 Ctsa Pepd Xaf1 Hectd1 Cd44 Nr2c2 Mmaa Abcc2 Sucnr1 Atp5if1 Thbd Tns2 Smarcb1
Rhbg Dpp3 Etv6 Mfn2 Cyp7a1 Ap1ar Il6 Cmah Anapc13 Dst Marcks Prrt2 Rrm2b Ehmt1 Elk4 Cfi Ltn1 Nmu Card11 Ffar2 Sez6l Polr3d Smg1 Dusp26 Slc2a12
Slc39a5 Ccl2 Strbp Cnbp Ap1m2 Rhpn1 C5ar1 B2m Vkorc1l1 Nme7 Nup62cl Creb3l3 Cckbr Znfx1 Itch Cldn12 Trim29 Pkd1 Rhd

Gene set: MP_DECREASED_PROTEIN_LEVEL
reduction in the amount of any of the macromolecules consisting of long chains of amino acids in peptide linkage
Exact source: MP:0014788
